Organism: Homo sapiens
Source: Harmonizome dataset DGIdb Drug Targets 2026
Set type: drug
Association: protein-drug associations by data aggregation and curation
Measurement: association by data aggregation

Genes (21):
MAP2K1, PKM, FGFR3, MAPK3, KRAS, THPO, FLT3, SMN2, SMN1, NPC1, RAB9A, MAPK1, HPGD, ATAD5, CYP2C9, MAPT, TP53, CYP2C19, CYP1A2, CYP2D6, CYP3A4

Set: PD98059
Link: https://dgidb.org/results?searchType=drug&searchTerms=PD98059
